epithelial fluid transport
Macaca mulatta, Gene Ontology annotations

The directed movement of fluid across epithelia.

Identifier: GO:0042045
Parent terms: is a fluid transport; is a transepithelial transport
Child terms with annotated genes: transepithelial water transport (3)
Aspect: biological process
Evidence codes: IEA electronic annotation

Genes annotated directly (3):
- AHCYL1 (adenosylhomocysteinase like 1): involved in, IEA
- CLDN18 (claudin 18): involved in, IEA
- ITPR1 (inositol 1,4,5-trisphosphate receptor type 1): involved in, IEA

Further genes annotated to more specific terms (3):
- CFTR (CF transmembrane conductance regulator)
- PKP1 (plakophilin 1)
- SLC5A1 (solute carrier family 5 member 1)
